Set: map2k4
Species: Homo sapiens
Database: Harmonizome dataset GeneRIF Biological Term Annotations
Description: mitogen-activated protein kinase kinase 4. This gene encodes a member of the mitogen-activated protein kinase (MAPK) family. Members of this family act as an integration point for multiple biochemical signals and are involved in a wide variety of cellular processes such as proliferation, differentiation, transcription regulation, and development. They form a three-tiered signaling module composed of MAPKKKs, MAPKKs, and MAPKs. This protein is phosphorylated at serine and threonine residues by MAPKKKs and subsequently phosphorylates downstream MAPK targets at threonine and tyrosine residues. A similar protein in mouse has been reported to play a role in liver organogenesis. A pseudogene of this gene is located on the long arm of chromosome X. Alternative splicing results in multiple transcript variants. [provided by RefSeq, Jul 2013] (NCBI Entrez Gene Database, 6416)
Set type: biological term
Association: gene-biological term associations from literature-supported statements describing functions of genes
Measurement: association by literature curation

Genes (5):
MAP2K4, MCL1, MIR181A1, MIR27A, PTEN
